PMC3806867-pone.0077232.s004.xlsx-VENNTURE Gene List DOWN-12
Homo sapiens, Enrichr library Rummagene signatures

Study: PMC3806867
Set type: gene sets mined from supplementary tables of open-access papers
Resource: https://rummagene.com/

Labelled down (165):
ADGRL1, AK2, ALG1, ALG1L2, ANKRD39, ARMC6, ATP5MF, ATP5MJ, ATP6V0C, ATP6V0D1, B9D1, BANF1, BLOC1S1, BLVRB, BOLA2, BOLA2B, CCDC167, CIAO3, CLN6, COMMD5, COPS6, COX14, CSNK2B, CTNS, CYB561D2,
DCTPP1, DDA1, DDRGK1, DDT, DDTL, DDX56, DESI1, DHX30, DOLPP1, DPAGT1, DPH2, DRG2, DYNC2I2, ECE2, EEF2KMT, EGLN2, EIF6, ELOF1, ELP6, EMC6, EMC9, EMG1, EXOSC4, FAM174C, FAM86B1,
FAM86B2, FARSA, FASTKD4, FAU, FBXO6, FDX2, FHOD1, FIS1, GPS1, GRWD1, HIP1R, HM13, HMOX1, HSD17B10, HSF1, IFI30, ITPA, KLK1, KLK6, LRPAP1, LSM10, LYPD3, MCAT, METTL1, MICOS13,
MIGA2, MLF2, MPDU1, MRPL20, MRPL24, MRPL28, MRPL38, MRPL4, MRPL54, MRPL55, MRPL58, MRPS11, MRPS18A, MRPS34, MTFP1, NAA10, NAPRT, NCAPH2, NCCRP1, NDUFA9, NDUFB11, NDUFB8, NHP2, NME1-NME2, NME2,
NME2P1, NSUN5, NSUN5P2, NTMT1, P2RY2, PAXX, PCBD1, PHF5A, PIERCE1, POLR2L, POP7, PQBP1, PRELID1, PRPF19, PSMB3, PSMG3, PTGES2, PUSL1, RAB1B, RAB1C, RAB5C, REEP4, RHOG, RPL13, RPL29,
RPL34, RPP25, RPS19BP1, RPUSD1, RRP1, RRP7A, RRP7BP, SCO2, SDF2L1, SDSL, SF3B5, SLC25A10, SLC35E4, SLC48A1, SLC5A6, SLC61A1, SLC7A5, SMAGP, SMUG1, SNRNP25, SNRPC, SSNA1, ST6GALNAC4, TAF15, TIMM10,
TMEM160, TMEM208, TRAPPC2L, TRMT112, TUBB4B, UBIAD1, UBL5, UQCC3, UQCC4, UQCR10, URM1, VPS25, WDR46, WNT7B, YDJC
